Disease: nonpapillary renal cell carcinoma
Species: Rattus norvegicus
Database: Alliance of Genome Resources disease annotations
Description: A hereditary renal cell carcinoma that has material basis in a loss of 3p13-pter sequences.
Identifier: DOID:0050387
Parent terms: is a hereditary renal cell carcinoma
Evidence codes: IEA electronic annotation

Associated genes (1):
- Flcn (folliculin): implicated via orthology, IEA based on Flcn (Mmu)
